Organism: Mus musculus
Source: UniBind robust binding sites (part 5 of 5)
Method: ChIP-seq peaks with a well-placed motif match, within 1000 bases of a transcription start site; from most of the collection's experiments

Genes with a site, most supported first, continued:
Arap3, Gm23205, Gnpda1, Ndfip1, Gm31019, Gpr151, Ythdc2, ENSMUSG00000118002, Ticam2, Arl14epl, Dtwd2, Gm16283, ENSMUSG00000086600, Hsd17b4, ENSMUSG00000118195, Snx2, Snx24, Prdm6, Gm50361, Gm24514, Mir1258, Marchf3, C330018D20Rik, Gm19500, Slc27a6,
Isoc1, Iigp1c, Slc26a2, Arhgef37, St8sia3os, Nars1, Seh1l, Gm26910, 4930546C10Rik, ENSMUSG00000110211, Ccdc68, Gm45879, Lipg, 2010010A06Rik, Rbfa, Hsbp1l1, Gm50209, Ctdp1, Gm50211, ENSMUSG00000117888, Zfp516, Gm52988, Tshz1, ENSMUSG00000089744, Timm21,
Gm50386, Socs6, Cd226, ENSMUSG00000117739, Kmt5b, Chka, Ndufs8, Unc93b1, Aldh3b2, Rps6kb2, Grk2, Rce1, Rbm4, Slc29a2, Rab1b, Klc2, ENSMUSG00000117710, Pacs1, Sf3b2, Gm50203, Cst6, Ctsw, Gm31166, Ovol1, ENSMUSG00000117861,
Sipa1, Znrd2, Gm50387, ENSMUSG00000098543, ENSMUSG00000098974, ENSMUSG00000098986, ENSMUSG00000043488, Tigd3, ENSMUSG00000094281, Mrpl49, Fau, Atg2a, Catsperz, Kcnk4, Vegfb, Dnajc4, Nudt22, Trpt1, Spindoc, ENSMUSG00000099923, Zfta, Atl3, Tex54, Gng3, Uqcc3,
Mta2, ENSMUSG00000114220, Ahnak, Fth1, Fads1, Syt7, Pepf, Ms4a4a, Gm5692, Gm8369, Mrpl16, Stx3, Osbp, Fam111a, Gm50348, Gnaq, ENSMUSG00000117699, ENSMUSG00000118126, Prune2, Rfk, D030056L22Rik, ENSMUSG00000118047, Cemip2, C330002G04Rik, Entrep1,
Dock8, Gm26942, Rcl1, Plgrkt, Pdcd1lg2, Mlana, Gm50373, Papss2, Atad1, Gm50239, Lipa, Ifit3, Ifit1bl1, ENSMUSG00000098742, Gm50173, Kif20b, Gm47735, Gm50112, Cpeb3, Marchf5, Hhex, Gm38345, Myof, Ffar4, Plce1,
Tctn3, Dntt, Tll2, Frat1, Gm46644, Marveld1, Golga7b, BC037704, Erlin1, Gm6951, Gm50334, Gm50337, Sec31b, Kazald1, Lbx1, Btrc, ENSMUSG00000114673, Fbxw4, Npm3, Gm15491, Armh3, 4930505N22Rik, Gbf1, Actr1a, Pdcd11,
Atp5mk, Calhm2, Cfap43, Gsto1, Gm16298, Gpam, ENSMUSG00000118099, Gucy2g, Acsl5, 4930449E18Rik, ENSMUSG00000117871, Mir3086, Rab11fip2, ENSMUSG00000091378, ENSMUSG00000053117, Prlhr, Dennd10, Sfxn4, Zfp950, Gm13183, Bend7, Optn, Camk1d, ENSMUSG00000087485, ENSMUSG00000085716,
Gm13219, Gata3, ENSMUSG00000025783, Gata3un, Taf3, ENSMUSG00000103570, Atp5f1c, Kin, Sfmbt2, Gm26478, Ankrd16, Fbh1, Vim, Slc39a12, Cacnb2, ENSMUSG00000075525, Mllt10, Pip4k2a, 4930447M23Rik, Gad2, Apbb1ip, Abi1, Gm38309, Spopl, Psd4,
Gm13415, Gm38287, Tubb4b, Tprn, Uap1l1, Phpt1, Rabl6, Lhx3, Egfl7, Gm20532, Dipk1b, Snora17, Snhg7os, Med22, Rpl7a, Cacfd1, Tsc1, Barhl1, Cercam, Odf2, Dync2i2, Tbc1d13, Slc39a1-ps, Crat, 1700001O22Rik,
Tor1a, BC005624, Usp20, Ass1, ENSMUSG00000050592, Pomt1, Uck1, Mir3154, Dpm2, St6galnac6, Eng, Gm13523, Zbtb34, Lmx1b, Psmd5, Traf1, AI182371, Stom, Dab2ip, Pdcl, Gm13556, Gm27197, Gm25081, ENSMUSG00000085201, Olfml2a,
Scai, Kynu, Arhgap15, Mmadhc, Gm13483, Cytip, Pkp4, Ccdc148, Gm13574, ENSMUSG00000088340, Tbr1, Gm28638, Ttc21b, Stk39, Bbs5, Fastkd1, Ppig, Klhl23, Mettl5, ENSMUSG00000085735, Erich2, Erich2os, Gad1, Tlk1, Cybrd1,
Gm13746, Rapgef4, Map3k20, Chrna1os, Chn1, Haglr, ENSMUSG00000086813, Ift70a2, Ift70a1, Pde11a, Ccdc141, Cwc22, Zc3h15, Med19, Tmx2, Gm28635, Rtn4rl2, P2rx3, ENSMUSG00000080873, Ptpmt1, ENSMUSG00000091037, Mir1955, Large2, Pex16, 4631405J19Rik,
Mir7001, Ext2, Gm13889, Alkbh3, Hsd17b12, 2810002D19Rik, ENSMUSG00000085110, Cd44, Elf5, Gm13996, Lmo2, Fbxo3, 4931422A03Rik, A930018P22Rik, Gm13870, Rcn1, Pax6, Bdnf, Lin7c, Platr8, Ccdc34, Nutm1, Dph6, Gm13972, Meis2,
D330050G23Rik, ENSMUSG00000099470, Spred1, Rasgrp1, Gm13982, ENSMUSG00000093368, Bmf, Bub1b, Inafm2, Ivd, Ccdc32, Rpusd2, Dnajc17, Zfyve19, Ppp1r14d, Spint1, Chp1, Exd1, ENSMUSG00000081416, Rtf1, Tyro3, Vps39, Zfp106, Snap23, ENSMUSG00000065083,
Cdan1, Tmem62, Map1a, Ppip5k1, Gm14019, Duoxa1, Gm24409, Coxfa4l3, ENSMUSG00000087017, Myef2, Blvra, Ncaph, Ciao1, Tmem127, Stard7, Mrps5, Nphp1, Mtln, Zc3h6, Gm10762, Ttl, ENSMUSG00000087151, Gm14029, ENSMUSG00000103532, Il1b,
ENSMUSG00000086637, Pdyn, Ptpra, Dnaaf9, Cenpb, Prnd, Mcm8, Trmt6, Plcb4, Kif16bos, Rbbp9, Ralgapa2, Nkx2-4, Nkx2-2, Pax1dt, A530006G24Rik, Cd93, Gm14120, Gm25866, Zfp345, Acss1, E130215H24Rik, Abhd12, Nsfl1c, Slc52a3,
Tbc1d20, Defb36, Id1, Cox4i2, Bpifb4, Cdk5rap1, Cbfa2t2, Zfp341, ENSMUSG00000097602, Chmp4b, Dynlrb1, Trpc4ap, Gdf5, Ergic3, 6430550D23Rik, ENSMUSG00000088637, Norad, Dlgap4, Gm14169, Rab5if, Gm14248, Dsn1, ENSMUSG00000084113, Gm25129, Ralgapb,
Arhgap40, Mafb, Gm14221, ENSMUSG00000094247, Top1, Gm14254, Serinc3, 0610039K10Rik, Kcns1, Slpi, Matn4, ENSMUSG00000086179, Eppin, Wfdc10, Wfdc9, Ncoa5, Slc35h1, ENSMUSG00000085274, Gm11465, Ncoa3, Gm11464, Trp53rkb, ENSMUSG00000083436, Kcnb1, 1110018N20Rik,
Cebpb, ENSMUSG00000087684, Ptpn1, Gm52960, ENSMUSG00000087648, Cyp24a1, Pfdn4, Mims2, Rtf2, LOC118568483, Gcnt7, Rbm38, Gm20490, Gnasas1, ENSMUSG00000098342, ENSMUSG00000098535, Gm14325, Gm14326, Gm17180, Mrgbp, Slc17a9, Mir124a-3, ENSMUSG00000098051, Ythdf1, Srms,
Fndc11, Gmeb2, Stmn3, Lime1, Abhd16b, Samd10, Rgs19, Gm23592, Hey1, ENSMUSG00000088229, C030034L19Rik, Gm17806, Myef2l, ENSMUSG00000102834, Impa1, Zfand1, Lrrcc1, Sirpd, Sirpb1a, Sirpb1b, Gm5150, Armc1, Crh, ENSMUSG00000048106, Hps3,
Gyg1, Tnfsf10, Eif5a2, 1700112D23Rik, Gm38066, Lrrc34, Lrriq4, Phc3, Mfn1, Gnb4, Pex5l, Ccdc39, Dnajc19, Dcun1d1, ENSMUSG00000085655, Acad9, Anxa5, 1810062G17Rik, Mir7009, Smim43, Bbs7, Gm5148, Gm42751, ENSMUSG00000106485, Gm7815,
ENSMUSG00000076385, ENSMUSG00000105360, Gm43538, Fat4, ENSMUSG00000086181, Fundc2b, ENSMUSG00000103843, ENSMUSG00000103012, Mgst2, Maml3, Gm37170, ENSMUSG00000102510, Gm20402, Gm10293, Nhlrc3, Proser1, Exosc8, Alg5, Smad9, Mab21l1, Rnf13, Tsc22d2, ENSMUSG00000106553, Siah2, 4930593A02Rik,
Med12l, ENSMUSG00000036381, P2ry13, Gm38326, Ssr3, ENSMUSG00000048916, ENSMUSG00000103620, Mlf1, Arl14, Nmd3, Gm25846, Golim4, Gm37256, Ppid, Gucy1b1, Map9, Trim2, Glt28d2, Gm37240, ENSMUSG00000106508, Lrba, Kirrel1, Arhgef11, Pear1, Sh2d2a,
Nes, Gm19439, Ssr2, 1500004A13Rik, Gon4l, Clk2, Gba1, Dpm3, Gm22642, Efna4, ENSMUSG00000097004, Cks1b, Shc1, Gm8969, Gm23723, Gm43712, Gm16048, Npr1, Lingo4, Riiad1, Cgn, ENSMUSG00000084846, Tmod4, Sema6c, Mindy1,
Ctsk, Hmgb1-ps5, Golph3l, Gm42671, Ensa, Plekho1, Mtmr11, Sf3b4, ENSMUSG00000097204, Sv2a, Gm20633, H3c14, ENSMUSG00000093507, Gm42743, Gm20628, H2bc18, ENSMUSG00000095701, ENSMUSG00000097299, ENSMUSG00000097539, Gm21960, ENSMUSG00000094812, Rpl21-ps11, Hmgcs2, Phgdh, Gm18982,
Gdap2, Wdr3, ENSMUSG00000053957, ENSMUSG00000106227, Ttf2, Ptgfrn, Igsf3, Gm42682, Bcas2, Gm27024, ENSMUSG00000085754, Dclre1b, Ap4b1, Gm43064, ENSMUSG00000088016, ENSMUSG00000084653, Wnt2b, Inka2, Gm43848, Rap1a, Gm53046, Cimap3, ENSMUSG00000106093, Lrif1, AI504432,
ENSMUSG00000050179, Ampd2, Gm12500, Cfap276, Elapor1, ENSMUSG00000088185, Wdr47, Gpsm2, Stxbp3, Prpf38b, Slc25a24, Gm19391, Vav3, Prmt6, ENSMUSG00000105509, Vcam1, Gm43109, Ptbp2, Gm43568, Pde5a, Synpo2, Prss12, ENSMUSG00000105784, Larp7, Zgrf1,
Ap1ar, Gm43653, Egf, Sec24b, Gm43351, ENSMUSG00000106095, ENSMUSG00000104859, Hadh, ENSMUSG00000106268, Ppa2, Gm43254, Slc9b1, Cisd2, 4933401H06Rik, Bank1, Gm9408, Dapp1, 0610031O16Rik, Adh1, Adh5, Rap1gds1, Kyat3, Gm15540, Gtf2b, Pkn2,
9530052C20Rik, Gm43646, Syde2, Lpar3, Spata1, Gng5, Rpf1, ENSMUSG00000048652, Adgrl2, Gm43573, Gm10287, ENSMUSG00000105797, Fubp1, Gm25757, Rabggtb, ENSMUSG00000065463, Gm24494, Ankrd13c, Depdc1a, ENSMUSG00000088790, Plag1, Bpnt2, Fam110b, Ubxn2b, ENSMUSG00000086052,
ENSMUSG00000083023, Asph, ENSMUSG00000085558, ENSMUSG00000084215, Gm12920, Ndufaf6, Ccne2, Ints8, Esrp1, Pdp1, 1700123M08Rik, ENSMUSG00000085027, Tmem67, Pip4p2, Tstd3, Klhl32, Manea, ENSMUSG00000083872, ENSMUSG00000087049, Ankrd6, Akirin2, Cfap206, Platr9, 4930509K18Rik, Smu1,
Gm26049, Cntfr, Rpp25l, Dctn3, Ccl27a, Vcp, Atp8b5, Sit1, Arhgef39, Gba2, Rgp1, Hint2, Ccin, ENSMUSG00000102880, ENSMUSG00000086205, Grhpr, Polr1e, Gm12410, Aldh1b1, Stra6l, Ncbp1, Tstd2, Xpa, Hemgn, Nans,
Tbc1d2, Alg2, Sec61b, ENSMUSG00000098518, Stx17, Tmeff1, ENSMUSG00000080850, Smc2, Smc2os, Tal2, Ctnnal1, Epb41l4b, Gm12530, Zkscan16, Mup3, ENSMUSG00000085404, Slc31a2, Fkbp15, Wdr31, Rgs3, Zfp618, Atp6v1g1, Tnfsf15, Trim32, Tlr4,
Gm11405, ENSMUSG00000096801, Ttc39b, Gm25899, Gm27046, Rps6, Mir491, Gm49890, Mtap, Cdkn2a, Tusc1, Gm12655, Ift74, Fggy, Nfia, Tm2d1, ENSMUSG00000088548, Alg6, Jak1, E130102H24Rik, 0610043K17Rik, Ak4, BB031773, C8b, Gm37253,
Bsnd, Gm53010, Acot11, Cyb5rl, Mrpl37, Gm12802, Glis1, ENSMUSG00000092723, Lrp8os3, Zyg11b, Orc1, Prpf38a, Zfyve9, Btf3l4, Rab3b, 9630013D21Rik, Cdkn2c, Lrrc41, Uqcrh, Rad54l, ENSMUSG00000028700, Tspan1, Ccdc17, C530005A16Rik, Gm12997,
Gm22980, Slc6a9, St3gal3, Kdm4a, Hyi, Med8, Szt2, Ebna1bp2, Cfap57, Slc2a1, Svbp, Ppih, Ccdc30, Rimkla, Frg2f1, Cited4, Rlf, Mycl, Trit1, Ppie, Hpcal4, Heyl, ENSMUSG00000087307, Akirin1, Utp11,
Fhl3, Maneal, Gnl2, Zc3h12a, Csf3r, Oscp1, Eva1b, Mnmip1, AU040320, Ncdn, Zmym4, Gja4, Azin2, Ak2, Bsdc1, Gm12967, ENSMUSG00000099322, Spocd1, Adgrb2, Rcc1, Snora73b, Gm17300, Atp5if1, Gm12999, Xkr8,
Themis2, Gpr3, Wdtc1, Slc9a1, Mir5122, Nudc, Lin28a, Ubxn11, Paqr7, Man1c1, Maco1, Rsrp1, Runx3, Gm12982, ENSMUSG00000085002, Nipal3, Grhl3, Srsf10, Gm13006, Cnr2, C1qb, ENSMUSG00000085833, Usp48, ENSMUSG00000085823, Sh2d5,
Gm25280, Micos10, ENSMUSG00000087943, ENSMUSG00000092909, Gm52956, Ubr4, Crocc, Necap2, Fbxo42, ENSMUSG00000103366, Gm13074, Fblim1, Tmem82, Slc25a34, Casp9, Ctrcos, Gm13059, Gm13062, ENSMUSG00000028590, Tnfrsf1b, Zfp933, 2510039O18Rik, Nppb, Mthfr, Agtrap,
Ciroz, ENSMUSG00000086606, Kif1b, ENSMUSG00000084807, Gm13091, Per3, Phf13, Smim1, Trp73os, Tprg1l, Megf6, Arhgef16, Plch2, Pex10, Faap20, Prkcz, Slc35e2, Vwa1, Agrn, AW011738, Noc2l, Samd11, ENSMUSG00000111895, Fam237b, Abcb1a,
Gm42684, Abcb4, Speer1c, ENSMUSG00000096846, Speer1f, Gm6465, Gm43215, Fam185a, Ccdc146, Lrrc17, Reln, Gm43058, Kmt2e, 5031425E22Rik, ENSMUSG00000105987, Snhg26, Klhl7, Abcb8, Slc4a2, Tmub1, ENSMUSG00000105858, Abcf2, Chpf2, Wdr86, 2900005J15Rik,
Galnt11, ENSMUSG00000054116, Actr3b, ENSMUSG00000105422, Htr5a, Rnf32, Khk, Slc5a6, Atraid, Gm9924, Gpn1, ENSMUSG00000107142, ENSMUSG00000081618, Nat8l, Poln, Haus3, Gm15513, Msantd1, Rgs12, 4930478P22Rik, Ablim2, Tada2b, Cfap184, Bloc1s4, Gm43701,
Man2b2, Stx18, Wdr1, Hs3st1, Rab28, Gm42462, Gm42982, Qdpr, Fam184b, 9630001P10Rik, Adgra3, Gm42460, Dhx15, 9230114K14Rik, ENSMUSG00000106538, ENSMUSG00000106808, Gm40304, Stim2, Gm42484, Arap2, Gm43721, C030018K13Rik, ENSMUSG00000118495, ENSMUSG00000089337, Gm42646,
Rhoh, ENSMUSG00000107125, Gm43343, Slc30a9, C330024D21Rik, Gm42466, Gm42569, Zar1, Slain2, Zar1-ps, Fryl, Snora26, Dancr, Gm43416, Chic2, ENSMUSG00000107061, Kdr, Tmem165, Exoc1, Stap1, Ugt2b35, Dck, Adamts3, Cxcl5, Mthfd2l,
Cxcl9, Cxcl10, ENSMUSG00000060183, Gm2673, Ccng2, Gm43147, Enoph1, Hnrnpdl, Sec31a, Gm15777, Hpse, Mrps18c, Helq, Gm43511, Gm36793, Wdfy3, ENSMUSG00000106492, Mapk10, Ptpn13, 1700016H13Rik, Klhl8, Hsd17b13, Hsd17b11, Gm43333, Spp1,
Gm42793, Pkd2, Gm43302, Gbp6, Gbp11, ENSMUSG00000106438, Tgfbr3, Gm22557, Dr1, Atp5me, ENSMUSG00000118523, Cplx1, Tmem175, Gak, 1700047L14Rik, Vmn2r17, ENSMUSG00000106028, ENSMUSG00000098393, Zfp605, Pole, Pxmp2, Chek2, Hscb, Ttc28, Gm42778,
ENSMUSG00000099130, Cryba4, Ccdc121rt3, Grk3, Gm43246, Gm43094, 2900026A02Rik, Ficd, Ssh1, Usp30, Gm42913, ENSMUSG00000086302, Gm57857, Mlec, Pla2g1b, Sirt4, Gcn1, Cit, Gm13842, Ccdc60, 4933424N20Rik, Gm43122, Gm15727, Rfc5, ENSMUSG00000086075,
Gm37028, Hrk, Spring1, Rnft2, Med13l, Gm43274, ENSMUSG00000086847, Lhx5, Lhx5as1, Tpcn1, Gm43068, Ptpn11, Mapkapk5, Acad10, Brap, Tctn1, P2rx7, A930024E05Rik, Rhof, Gm38102, Cfap251, Ccdc62, Mir7032, Ogfod2, ENSMUSG00000085433,
Mphosph9, Mtrfr, Atp6v0a2, Dhx37, Gm43752, Gm42945, Fzd10os, Fzd10, Rimbp2, Zfp11, Sumf2, Chchd2l2, Nupr2, Vkorc1l1, Asl, Tpst1, ENSMUSG00000076320, Mir7228, Limk1, Mettl27, Wbscr25, ENSMUSG00000080473, Styxl1, Mdh2, Gm43604,
Prkrip1, Ap1s1, Serpine1, Ufsp1, Mir8116, Ephb4, Pcolce, Gm36266, Irs3, Agfg2, Cyp3a13, Nxpe5, Lamtor4, Gpc2, Stag3, Gm43720, Zfp68, Gm42815, ENSMUSG00000106127, Adap1, Micall2, Gm43195, Mad1l1, Mrm2, Nudt1,
Brat1, Amz1, Gna12, Card11, Foxk1, Radil, Rnf216, Zdhhc4, ENSMUSG00000089889, Gm42502, Ocm, Trrap, Smurf1, Kpna7, Cdk8, Gm15739, 4930573C15Rik, Mir7k, ENSMUSG00000106733, 2210417A02Rik, 8430423G03Rik, Medag, Pds5b, Gm43129, Hepacam2,
Vps50, Gng11, Casd1, Pdk4, ENSMUSG00000089890, Nxph1, Gpr85, Tfec, Cav1, Capza2, Gm26738, Ing3, Fam3c, Gm5989, Fscn3, Lrrc4, Smo, Strip2, Ube2h, 1700095J07Rik, Zc3hc1, ENSMUSG00000098260, Copg2, ENSMUSG00000085321, Plxna4os1,
Slc35b4, Akr1b10, Bpgm, Cald1, Mtpn, Atp6v0a4, Zc3hav1l, Gm23010, 1700025N23Rik, Gm26008, Trbv23, ENSMUSG00000104254, ENSMUSG00000104326, Trbj1-1, Trbj1-2, Trbj2-2, Trbc2, Gstk1, Casp2, Epha1, Or2a55-ps1, Gm44731, Gm44253, Tpk1, Cntnap2,
Zfp777, ENSMUSG00000092928, Sspo, Lrrc61, Gm53041, Gpnmb, Pals2, Gsdme, Nfe2l3, Hoxa4, Hoxa10, ENSMUSG00000089209, Jazf1, Prr15, 9130019P16Rik, Ggct, Kbtbd2, ENSMUSG00000108080, Nt5c3, Vopp1, Abcg2, Fam13a, Gm43905, Ccser1, ENSMUSG00000107584,
ENSMUSG00000104819, Gm42606, Eif2ak3, Gm44130, Mrpl35, 0610030E20Rik, Rnf181, Mat2a, Particl, Gm26640, Tmsb10, Gm44235, Reg3b, Reg3g, Gm44202, Pole4, Gm32591, Wbp1, Gm44287, 1700003E16Rik, Wdr54, Dctn1, Mob1a, Dguok, Stambp,
Vax2, Vax2os, Ankrd53, 1700124L16Rik, Tex261, Exoc6b, Rab11fip5, Egr4, Tprkb, Nat8f1, Dusp11, 4930553P18Rik, A430078I02Rik, Snrnp27, Anxa4, Gm44152, Gkn1, ENSMUSG00000108118, Aplf, E230015B07Rik, ENSMUSG00000108120, Hmces, Gm26636, Eefsec, ENSMUSG00000107561,
Ruvbl1, Gm44170, Mgll, ENSMUSG00000097730, Txnrd3, Cfap100, Slc6a6, Gm44095, Rbsn, Trh, Eogt, Gm44065, ENSMUSG00000108185, Gm18422, Rybp, Mir7661, Rpusd3, Il17re, Atp2b2, Vgll4, Gm17482, Tmem40, Efcab12, ENSMUSG00000092625, Washc2,
9530062K07Rik, Zfp422, Rassf4, Zfp239, Rasgef1a, Bms1, Zfp9, Ankrd26, Lrtm2, Adipor2, Wnt5b, Wnk1, Cecr2, Gm44260, Bid, Tuba8, Gm15856, 1700063H04Rik, Aicda, Gm16556, Slc2a3, Foxj2, Gm26826, C1s1, Phb2,
Emg1, Mir200c, Mir141, Gm15884, Atn1, Gm45234, Eno2, Tpi1, Cd4, Tnfrsf1a, ENSMUSG00000101191, Ndufa9, Rad51ap1, Ferry3, Prmt8, Klrb1c, Klrb1b, Gm44511, BC035044, Gm16186, Clec12a, Olr1, Klrd1, Klra5, Klra1,
Ybx3, Gm43982, Gm44448, ENSMUSG00000107728, Mansc1, Gm44017, ENSMUSG00000108196, Cdkn1b, Gm44238, Apold1, ENSMUSG00000082691, Atf7ip, Gm44140, H4c16, Gm43969, Smco3, Eps8, Mgst1, Plekha5, Aebp2, Gm44013, Sult6b2, Gm7457, Kras, Gm15706,
ENSMUSG00000087277, Lmntd1, Sspn, Med21, Pthlh, ENSMUSG00000086019, Etfbkmt, Resf1, Tarm1, Cnot3, ENSMUSG00000085039, Pira12, Lair1, Ttyh1, Leng8, D030047H15Rik, Gm44881, Ppp6r1, Gm44878, Isoc2a, Nat14, Zfp579, Zfp524, Fiz1, Gm44973,
Zfp784, U2af2, Gm45133, Gm36371, Zfp583, Gm16306, Smim17, Zfp418, ENSMUSG00000098900, ENSMUSG00000110105, ENSMUSG00000110243, Zfp551, Zscan18, ENSMUSG00000109594, Zfp110, Zscan22, Zfp324, Ehd2, Bicra, Slc8a2, Dhx34, Gm45409, C5ar2, Gm45508, ENSMUSG00000065893,
Npas1, Gm29442, Strn4, Fkrp, Ceacam13, Mill2, Pglyrp1, Ccdc61, Nova2, ENSMUSG00000086533, Dmwd, Mir3100, Polr1g, Trappc6a, Bloc1s3, Zfp296, Cblc, Zfp108, Zfp61, Cadm4, Irgq, Ethe1, Zfp575, Phldb3, Gm4598,
Pafah1b3, Megf8, Cnfn, Ceacam2, Axl, Cyp2s1, Gm46015, ENSMUSG00000108415, Egln2, Snrpa, Actmap, Ltbp4, Sertad1, ENSMUSG00000087371, Hipk4, ENSMUSG00000108592, Timm50, Nccrp1, Rinl, Capn12, Gm44699, Ryr1, Psmd8, Catsperg1, Gm44632,
Zfp27, Mir7668, Zfp382, ENSMUSG00000108926, Zfp146, Gm5113, Gm26810, Alkbh6, ENSMUSG00000109467, Nphs1, Kirrel2, Lin37, Hamp2, Fxyd5, Mir7050, ENSMUSG00000108737, Gpatch1, Cep89, Nudt19, ENSMUSG00000097509, Dpy19l3, Zfp536, Gm30684, Gm45078, Zfp788,
Zfp976, Gm44539, Siglecf, ENSMUSG00000070606, Siglecg, Cd33, Zfp175, Gm44818, Klk1b7-ps, Gm44945, Klk1b12-ps, Klk1, Napsa, Tbc1d17, Pnkp, Rras, Slc17a7, Dkkl1, Cd37, Slc6a21, Rpl14-ps1, Lin7b, Ntf5, Gys1, Ruvbl2,
Hsd17b14, Fut1, Fut2b, Sack1e, ENSMUSG00000003271, Lmtk3, Cyth2, Gm45444, Saa1, Gtf2h1, Hps5, ENSMUSG00000087298, Gm5331, Gm45628, LOC102637012, Zdhhc13, Gm45001, ENSMUSG00000077356, ENSMUSG00000096893, ENSMUSG00000093170, Mtmr10, Gm45212, Fan1, Mphosph10, Mcee,
Snrpa1, Selenos, Gm45081, Mef2a, ENSMUSG00000109329, Pgpep1l, Fam169b, Gm36633, 1700011C11Rik, Gm44738, Fam174b, ENSMUSG00000091890, Gm7580, Gm44815, ENSMUSG00000089453, Fanci, Mir9-3hg, Ticrr, Kif7, Mesp1, Mesp2, Idh2, Vps33b, Rccd1, Fes,
Gm15880, Iqgap1, Zfp592, Rps17, 2900076A07Rik, Tm6sf1, Gm45014, Gm32850, Gm45056, Adamtsl3, ENSMUSG00000030636, A530021J07Rik, Tmc3, Abhd17c, ENSMUSG00000097016, Fah, Gm25345, Gm44860, Gm44861, Gm45220, Ccdc89, Tmem126b, Rab30, Ddias, Prcp,
Gab2, Ndufc2, Pak1, ENSMUSG00000097749, Gm18943, Map6, Gm26705, Gdpd5, Arrb1, Kcne3, Gm44545, Mir139, ENSMUSG00000073985, Stim1, Trim68, Or52d1, Trim30d, Gm5901, ENSMUSG00000109609, Apbb1, Dnhd1, Or2ag17, Ppfibp2, Cyb5r2, Ric3,
Stk33, 1700095J03Rik, Tmem9b, 4930431P19Rik, Tmem41b, Gm23100, B430319F04Rik, Ctr9, Eif4g2, Tead1, Psma1, Pde3b, 4933406I18Rik, Plekha7, Pik3c2a, ENSMUSG00000108461, Nucb2, Smg1, 4930583K01Rik, Gm45155, Ccp110, Acsm1, ENSMUSG00000109404, ENSMUSG00000109036, Lcmt1,
Gm44876, Xpo6, Nfatc2ip, Gm45141, Sh2b1, Ino80e, Hirip3, Tmem219, Sez6l2, Asphd1, Pagr1a, Pagr1b, Prrt2, Mylpf, Dctpp1, Itgal, Zfp768, Zfp764l1, Rnf40, Cfap119, Gm44759, Setd1a, Stx4a, ENSMUSG00000087530, ENSMUSG00000108437,
Itgam, ENSMUSG00000108596, Tgfb1i1, Rusf1, ENSMUSG00000084964, Sec23ip, Gm44672, Nsmce4a, Pstk, Hmx3, ENSMUSG00000097595, Dock1, Ebf3, Glrx3, Ppp2r2d, Mapk1ip1, ENSMUSG00000098629, Lrrc27, Stk32c, Gm45328, Adgra1, Utf1, Gm16201, Spef1l, Paox,
Scart1, Or12j4, ENSMUSG00000110092, Or13a24, Or13a18, Or13a28, Sirt3, Psmd13, Ifitm3, Gm45299, Drd4, Taldo1, Gatd1, Tollip, Mob2, ENSMUSG00000109936, Gm26143, Tnnt3, Tspan32, Phlda2, Tnfrsf26, E230032D23Rik, Osbpl5, LTO1, Bc1,
Pex11g, Saxo5, Ctxn1, ENSMUSG00000085573, Naxd, Ankrd10, Mir7238, Gm45592, Spaca7b, Atp11a, Gm15353, ENSMUSG00000081951, Rasa3, Upf3a, Coprs, Erich1, ENSMUSG00000074461, Arhgef10, Mcph1, Nek3, Thsd1, Slc25a15, 1810012K16Rik, Vdac3, Polb,
Plat, Gpat4, ENSMUSG00000103925, Tm2d2, Htra4, Gm45237, Hgsnat, Pomk, 2310008N11Rik, Zfp703, Erlin2, Rab11fip1, ENSMUSG00000109953, Unc5d, Tti2, Snord13, ENSMUSG00000083588, Ubxn8, Gtf2e2, ENSMUSG00000049476, Gm26978, Gm9951, Saraf, ENSMUSG00000110178, Tnks,
ENSMUSG00000054247, ENSMUSG00000110367, Cldn23, Gm26150, Dlc1, AI429214, Fgf20, Zdhhc2, ENSMUSG00000085445, Frg1, Ufsp2, Cfap96, Ankrd37, Lrp2bp, Acsl1, Ing2, ENSMUSG00000074357, Gm45360, ENSMUSG00000109797, Ddx60, Gm45418, Gm32568, Nat2, Gm19170, Atp6v1b2,
Slc18a1, Lzts1, Zfp964, Cilp2, Tssk6, Hapln4, Nr2c2ap, Borcs8, Rfxank, ENSMUSG00000079033, Cope, Ddx49, Uba52, Fkbp8, Pde4c, Rab3a, Mpv17l2, Mast3, Ccdc124, Myo9b, Haus8, Ankle1, Mvb12a, Niban3, Colgalt1,
Cyp4f18, Fam32a, Calr3, 1700030K09Rik, Nwd1, Gm45406, Gm45286, Gm45714, Gypa, Gm5354, Gipc1, Mir1668, Adgrl1, Misp3, Mir1199, Brme1, Cc2d1a, Gm26887, Ier2, Syce2, Prdx2, Thsd8, Get3, Dhps, Gpt2,
Itfg1, Phkb, N4bp1, ENSMUSG00000098434, Snx20, Mir8110, Gm45640, Aktip, Mt2, Mir138-2, Gm15889, Adgrg1, Kifc3, Gm45854, ENSMUSG00000110661, Cklf, Terb1, ENSMUSG00000110497, Ces2c, ENSMUSG00000089748, Phaf1, Tradd, Fbxl8, Hsf4, Matcap1,
ENSMUSG00000110611, Plekhg4, Ripor1, Pard6a, Acd, Nutf2, ENSMUSG00000110586, Pskh1, Dpep2nb, ENSMUSG00000054069, Nob1, Wwp2, Gm45900, Zfp821, Il34, ENSMUSG00000085068, Exosc6, Rfwd3, Gm24793, Mir1957b, Tmem170, Nudt7, Dynlrb2, 1700030J22Rik, Gcsh,
Pkd1l2, Plcg2, ENSMUSG00000110494, Mlycd, Necab2, Dnaaf1, Meak7, Cotl1, Crispld2, Gm38379, Mir7687, ENSMUSG00000088416, ENSMUSG00000097812, Mvd, Cdt1, Cbfa2t3, Gm10612, ENSMUSG00000110523, Spata2l, Mc1r, Drc4, 4732419C18Rik, Gm45866, Nup133, Cog2,
Fam89a, Fsaf1, Exoc8, Irf2bp2, Pard3, Gm32856, Gm10722, Gm11168, Gm10720, Alkbh8, Casp12, Gm48674, Mmp1a, ENSMUSG00000074516, Cfap300, Gm17571, Gm47326, Gm47321, Gm47319, Mre11a, Ankrd49, Bkgd, Gm23455, Gm22579, Cep295,
Fbxl12os, Gm48069, Pin1, Mir1900, ENSMUSG00000097439, Slc44a2, Gm39302, Ilf3, ENSMUSG00000110915, Mir199a-1, Spc24, Epor, Elof1, ENSMUSG00000111856, Septin7, Gm48901, ENSMUSG00000111673, ENSMUSG00000097701, Aplp2, Nfrkb, Gm31408, Gm22060, ENSMUSG00000099025, Ddx25, Pus3,
Stt3a, Gm26787, Fez1, Gm47633, Tbrg1, ENSMUSG00000087047, Gm48127, Gm48129, Crtam, 1700063D05Rik, Sc5d, Tbcel, Grik4, Oaf, Gm10686, Gm48604, Gm47204, Bcl9l, Gm47230, Ddx6, ENSMUSG00000111082, Atp5mg, Ube4a, Scn2b, Sik3,
Bud13, Gm47141, ENSMUSG00000063543, Gm5617, Rbm7, Nnmt, Ttc12, Ncam1, Sdhd, Timm8b, 2310030G06Rik, Arhgap20, Gm6980, Fdx1, Rdx, Exph5, Npat, Atm, Psma4, AY074887, Gm7395, Nrg4, Tmem266, Isl2, Gm17226,
Pstpip1, Peak1, Lingo1, Snx33, Neil1, Scamp5, Mpi, Csk, Cyp1a1, Edc3, Arid3b, ENSMUSG00000097604, Cyp11a1, Gm16131, Islr2, 4930461G14Rik, Cd276, Gramd2a, Gm15507, 9230112J17Rik, ENSMUSG00000095956, ENSMUSG00000111147, B930092H01Rik, Rplp1, ENSMUSG00000094201,
ENSMUSG00000095738, ENSMUSG00000095892, Snx22, Dapk2, Ca12, ENSMUSG00000059237, Tpm1, ENSMUSG00000086648, ENSMUSG00000086399, B230323A14Rik, ENSMUSG00000111043, Gm10642, Mns1, Prtg, ENSMUSG00000096559, Tmod2, Gclc, Elovl5, Ddx43, ENSMUSG00000090724, ENSMUSG00000087052, Filip1, ENSMUSG00000111827, Senp6, Phip,
Bckdhb, Gm36278, Gm48821, Gm28070, 9330159M07Rik, Gm26611, Tmed3, Gm17944, Ctsh, Morf4l1, Adamts7, Tbc1d2b, Plscr2, Pls1, Gm38375, ENSMUSG00000101615, ENSMUSG00000102097, C430002N11Rik, Slc25a36, Nmnat3, 4930422M22Rik, Dbr1, ENSMUSG00000111258, Nck1, Ppp2r3a,
Cep63, Anapc13, Uba5, Acad11, Acp3, ENSMUSG00000100346, Mrpl3, Mirlet7g, Abhd14b, Abhd14a, Pcbp4, Gm28959, Tmem115, Mst1r, Gm23856, Inka1, 4921523L03Rik, Gmppb, Amigo3, 4930447F24Rik, Qrich1, Slc25a20, Prkar2a, Gm23034, ENSMUSG00000025646,
Cspg5, Pth1r, Gm43127, Rp31-ps19, Trank1, Mir128-2, Arpp21, 4930520O04Rik, Gm27002, ENSMUSG00000080848, Gm48038, Gm31410, Golga4, Dlec1, Oxsr1, ENSMUSG00000111639, Xirp1, Cx3cr1, ENSMUSG00000111792, Gm24044, ENSMUSG00000111498, 5830454E08Rik, ENSMUSG00000110730, 1700020M21Rik, 4930593C16Rik,
Ctnnb1, Ss18l2, Nktr, Ccdc13, Abhd5, ENSMUSG00000093598, Tcaim, ENSMUSG00000097322, Zfp660, Tmem158, Limd1, Ccr1, Ccr5, Tfe3, Suv39h1, Gm6787, Wdr13, Cybb, Rpgr, Gm14512, Atp6ap2, Med14, Gm14634, Fundc1, Kdm6a,
Gm14636, Rp2, Araf, Syn1, Cfp, Slc6a14, Wdr44, Lonrf3, Gm15008, Rpl39, Upf3b, Tmem255a, Gria3, Sh2d1a, Ocrl, Aifm1, Slc25a14, Gpr119, Firre, Mbnl3, ENSMUSG00000086173, ENSMUSG00000087365, Mospd1, Rtl8a, Rtl8b,
Zfp449, Slc9a6, Fhl1, Htatsf1, ENSMUSG00000085808, Fgf13, Hmgb3, Vma21, Cetn2, Nsdhl, F8a, Zfp275, Slc6a8, Bcap31, Abcd1, L1cam, Naa10, Hcfc1, Emd, Rpl10, Tafazzin, Dnase1l1, Gdi1, Lage3, ENSMUSG00000015290,
Slc10a3, Dkc1, Rab39b, Gm25421, Gm14748, Prrg1, Mageb16, Tasl, Pcyt1b, Klhl15, Maged1, Gspt2, Spin4, Pdzd11, Kif4, ENSMUSG00000085314, Gm14902, Taf1, Ogt, Cxcr3, Rtl5, Ercc6l, Rps4x, Hdac8, ENSMUSG00000098262,
ENSMUSG00000081004, Uprt, Fgf16, Atrx, Magt1, Cox7b, ENSMUSG00000081081, Gpr174, Tasl2, Hdx, Apool, Chm, Diaph2, Trmt2b, Armcx1, Armcx3, Mir7093, Armcx2, Gprasp1, Armcx5, BC065397, Tmsb15l, Tmsb15b1, Fam199x, Esx1,
Tbc1d8b, Tsc22d3, Nxt2, Mir652, Rtl9, Maged2, Fgd1, Tsr2, ENSMUSG00000082423, Klf8, Phka2, Gm15201, Ctps2, Siah1b, Tceanc, Tlr7, Mid1, G530011O06Rik, ENSMUSG00000086695

Transcription factor: Stat3 (signal transducer and activator of transcription 3)
